Organism: Mus musculus
Source: miEAA, NPInter mature

microRNAs (4):
mmu-miR-1949, mmu-miR-330-3p, mmu-miR-380-3p, mmu-miR-759

microRNA set: Timp2
